late larval lethal WBPhenotype:0000058
Caenorhabditis elegans, WormEnrichr library RNAi Phenotypes WormBase 2018

Set type: genes associated with a phenotype

Genes (27):
- vha-5 (V-type proton ATPase 116 kDa subunit a 2)
- pro-2 (Nucleolar complex protein 2 homolog)
- cyd-1 (G1/S-specific cyclin-D)
- ifa-3 (Intermediate filament protein ifa-3)
- gex-2 (Cytoplasmic FMR1-interacting protein homolog)
- xrn-1 (5'-3' exoribonuclease 1)
- unc-15 (Paramyosin)
- gck-4 (Protein kinase domain-containing protein)
- K07F5.14 (NUC153 domain-containing protein)
- ZK795.3 (Brix domain-containing protein ZK795.3)
- T26A8.4 (C3H1-type domain-containing protein)
- nekl-2 (Serine/threonine-protein kinase nekl-2)
- mlt-9 (MAM domain-containing protein)
- dpy-23 (AP-2 complex subunit mu)
- aptf-2 (Transcription factor aptf-2)
- sor-1 (Sop-2-related protein 1)
- exos-4.2 (Exoribonuclease phosphorolytic domain-containing protein)
- qua-1 (Protein qua-1)
- mua-6 (Intermediate filament protein ifa-2)
- nhr-8 (Nuclear hormone receptor family member nhr-8)
- ptr-4 (SSD domain-containing protein)
- mlt-3 (SAM domain-containing protein)
- nekl-3 (Serine/threonine-protein kinase nekl-3)
- leo-1 (RNA polymerase-associated protein LEO1)
- col-125 (Nematode cuticle collagen N-terminal domain-containing protein)
- pqn-27 (MIF4G domain-containing protein;Prion-like-(Q/N-rich)-domain-bearing protein)
- wdr-46 (WD repeat-containing protein 46)
